Gene list: abnormality of the proximal phalanges of the hand
Species: Homo sapiens
Database: Harmonizome dataset HPO Gene-Disease Associations
Link: http://compbio.charite.de/hpoweb/showterm?id=HP:0009834
Set type: phenotype
Association: gene-phenotype associations by mapping disease genes to disease phenotypes
Measurement: association by data aggregation

Genes (9):
IHH, NOG, TRPS1, KIF22, RAB23, BMPR1B, COL2A1, FLNB, GDF5
